GO term: CKM complex
Species: Mus musculus
Database: Gene Ontology annotations
Description: Cyclin-dependent kinase complex which reversibly associates with the Mediator complex. In Saccharomyces cerevisiae it consists of SSN2, SSN3, SSN8 and SRB8.
Identifier: GO:1990508
Synonyms: CDK8 kinase module; SRB8-SRB11 complex; SRB8/9/10/11 complex
Parent terms: is a nuclear cyclin-dependent protein kinase holoenzyme complex
Aspect: cellular component
Evidence codes: IBA biological aspect of ancestor; IEA electronic annotation; ISO sequence orthology

Genes annotated directly (5):
- Med13 (mediator complex subunit 13): part of, IEA; ISO
- Cdk8 (cyclin dependent kinase 8): part of, IBA; IEA; ISO
- Cdk19 (cyclin dependent kinase 19): part of, IBA
- Ccnc (cyclin C): part of, IEA; ISO
- Med12 (mediator complex subunit 12): part of, IEA; ISO
